MYO3A
Homo sapiens, Harmonizome dataset PhosphoSitePlus Substrates of Kinases

myosin IIIA. The protein encoded by this gene belongs to the myosin superfamily. Myosins are actin-dependent motor proteins and are categorized into conventional myosins (class II) and unconventional myosins (classes I and III through XV) based on their variable C-terminal cargo-binding domains. Class III myosins, such as this one, have a kinase domain N-terminal to the conserved N-terminal motor domains and are expressed in photoreceptors. The protein encoded by this gene plays an important role in hearing in humans. Three different recessive, loss of function mutations in the encoded protein have been shown to cause nonsyndromic progressive hearing loss. Expression of this gene is highly restricted, with the strongest expression in retina and cochlea. [provided by RefSeq, Jul 2008] (NCBI Entrez Gene Database, 53904)

Link: http://www.ncbi.nlm.nih.gov/gene/53904
Set type: kinase
Association: substrate-kinase associations from low-throughput or high-throughput phosphoproteomics data
Measurement: association by data aggregation

Genes (1):
- MYO3A (myosin IIIA)
